ErbB4 signaling events
Homo sapiens, Harmonizome dataset PID Pathways

Link: http://public.ndexbio.org/#/network/6104ebb2-6192-11e5-8ac5-06603eb7f303
Set type: pathway
Association: protein-pathway associations from curated pathways
Measurement: association by literature curation

Genes (35):
- ADAM17 (ADAM metallopeptidase domain 17)
- BTC (betacellulin)
- CBFA2T3 (CBFA2/RUNX1 partner transcriptional co-repressor 3)
- DLG4 (discs large MAGUK scaffold protein 4)
- ERBB2 (erb-b2 receptor tyrosine kinase 2)
- EREG (epiregulin)
- FYN (FYN proto-oncogene, Src family tyrosine kinase)
- GRB2 (growth factor receptor bound protein 2)
- GRIN2B (glutamate ionotropic receptor NMDA type subunit 2B)
- HBEGF (heparin binding EGF like growth factor)
- ITCH (itchy E3 ubiquitin protein ligase)
- JAK2 (Janus kinase 2)
- LRIG1 (leucine rich repeats and immunoglobulin like domains 1)
- MAPK1 (mitogen-activated protein kinase 1)
- MAPK3 (mitogen-activated protein kinase 3)
- MDM2 (MDM2 proto-oncogene)
- NCOR1 (nuclear receptor corepressor 1)
- NEDD4 (NEDD4 E3 ubiquitin protein ligase)
- NRG3 (neuregulin 3)
- NRG4 (neuregulin 4)
- PIK3CA (phosphatidylinositol-4,5-bisphosphate 3-kinase catalytic subunit alpha)
- PIK3CB (phosphatidylinositol-4,5-bisphosphate 3-kinase catalytic subunit beta)
- PIK3CD (phosphatidylinositol-4,5-bisphosphate 3-kinase catalytic subunit delta)
- PIK3R1 (phosphoinositide-3-kinase regulatory subunit 1)
- PIK3R2 (phosphoinositide-3-kinase regulatory subunit 2)
- PIK3R3 (phosphoinositide-3-kinase regulatory subunit 3)
- PRL (prolactin)
- PRLR (prolactin receptor)
- SHC1 (SHC adaptor protein 1)
- STAT5A (signal transducer and activator of transcription 5A)
- STAT5B (signal transducer and activator of transcription 5B)
- TAB2 (TGF-beta activated kinase 1 (MAP3K7) binding protein 2)
- WWOX (WW domain containing oxidoreductase)
- WWP1 (WW domain containing E3 ubiquitin protein ligase 1)
- YAP1 (Yes1 associated transcriptional regulator)
